Organism: Homo sapiens
Source: Harmonizome dataset GeneRIF Biological Term Annotations
Set type: biological term
Association: gene-biological term associations from literature-supported statements describing functions of genes
Measurement: association by literature curation

Genes (7):
AKT1, CREBBP, MAPK1, MAPK3, SMAD3, TGFB1, TP53

Set: zebra
